abnormal cardiac muscle contractility
Rattus norvegicus, Rat Genome Database, Mammalian Phenotype annotations

altered ability of the heart muscle to shorten or to develop increased tension, often measured by dP/dT max, fractional shortening (FS), velocity of circumferential fiber shortening (Vcfc), peak of aortic outflow velocity (PAV), and ventricular ejection fraction volume

Identifier: MP:0002972
Parent terms: is a abnormal cardiovascular system physiology; is a abnormal muscle contractility
Child terms with annotated genes: decreased cardiac muscle contractility (4); increased cardiac muscle contractility (2)

Genes whose perturbation gives this phenotype (1):
- Ttn (titin): PMID:27869827

Further genes annotated to more specific terms (6):
Il36rn, Gla, Sh2b3, Nr2f2, Ubd, Il1rl2
